# exudative vitreoretinopathy 7

Organism: Danio rerio
Source: Alliance of Genome Resources disease annotations
Evidence codes: IEA electronic annotation

An exudative vitreoretinopathy that has material basis in heterozygous mutation in the CTNNB1 gene on chromosome 3p22.1.

Associated genes (2):
- ctnnb1 (catenin beta 1): implicated via orthology, IEA based on CTNNB1 (Hsa)
- ctnnb2 (catenin, beta 2): implicated via orthology, IEA based on CTNNB1 (Hsa)

Identifier: DOID:0080264
Synonyms: EVR7
Parent terms: is a exudative vitreoretinopathy; is a autosomal dominant disease
